Transcription factor: TCF24 (transcription factor 24)
Species: Homo sapiens
Database: ChEA3 tissue library, muscle
Content: genes co-expressed with the factor in samples of this tissue

Co-expressed genes (300):
RPRD1A, HBS1L, DMBX1, SCML1, CCDC117, NKX2-1, RP5-862P8.2, SLAIN1, UCHL5, SFTA3, CALCB, MNX1, ZIC5, IRS4, SPDYC, FOXB1, KLHL8, AGTPBP1, HMX2, CKMT1B, RP6-24A23.6, AMOT, BARHL2, NKX2-8, HOXD13,
ZNF24, VBP1, SPINK2, BEND4, CHAF1B, MAP7D2, MID2, CA2, ANKRD34B, PARP1, CEBPG, LYRM7, UBA2, MRO, EPB41, TSNAX, PTPN20, NUP210, FAF1, NKX2-4, CA8, ZIC2, CKMT1A, RADX, AMD1P3,
MTHFD1, SHMT1, CADM2, RBM11, GSTM3P1, PRDM13, DENND1B, TRMT2B, NKX2-2, SAR1B, UTF1, CRYGD, DHTKD1, GNPAT, DACH1, RCHY1, APPL1, PDX1, CRKL, MRPS30, EXOC8, EMX1, ZFAND4, KICS2, KIAA0408,
ABCB10, GIN1, RBL1, ZBTB44, ZNF658B, GLB1L2, HOXA5, TMEM170B, DBT, ALG6, THAP9, FBXO3, GLDC, ANKRD46, ZNF252P, TRAPPC8, SLC19A2, DDX59, GSPT1, SLC9A2, RPA2, UBE3C, RP11-819M15.2, TCEANC2, CAMKV,
NUP43, BCOR, OMA1, SHISA8, ERO1B, MYT1, ETNPPL, BOLL, PRSS30P, RUNDC3B, MAPDA, RPS6KB1, PIGH, HSF2, GFI1, BCL7A, PLA2G12A, NKX1-2, RRP15, C14orf39, KLRG2, FDX1, CD19, PDIK1L, MZT1,
GLO1, RNF138, PRKAR2A, SPRTN, FOXG1, RAB6D, NUDT19, KAT2B, ASB11, LMX1B, NTPCR, SERBP1, HFM1, LONRF2, DLX4, LARGE2, AC007919.18, RPP14, FLT3, SIMC1, ZYG11B, MTMR1, NUP133, RHOT1, KLC3,
NMU, SFMBT1, CLASP2, PPM1A, YAF2, RPS2, DCLRE1A, DIS3L, TKTL1, PPP1R3A, GSTZ1, CUL5, ARV1, TMEM38B, FAM199X, STAU2, BKGD, MIA2, KLHL32, ACADSB, PHTF2, PPP6C, STYX, AKAP19, OXR1,
NRG4, DZIP3, QRSL1, DTWD2, LYSMD1, NDUFAF5, PAX9, NAA30, PHF10, MPP7, TMLHE, ZNF680, ACTR3B, PCCB, POLR2D, EXO1, FUNDC2, NDUFAF6, PTPN4, NEK4, ZC2HC1C, POLB, IDE, SLC25A40, SMOC1,
FANCD2, RNF128, TRMT1L, PEX11A, C17orf75, KRT222, RMND5A, RABEP1, NDFIP2, COPS3, COG2, MAP2K6, TBCE, MTARC1, USP15, H2BW1, NDUFA9, USP38, TARBP1, PKIA, ZNF41, RDM1, PHKA1, E2F6P4, OXNAD1,
SYNJ2BP, ANO5, CEBPZOS, TCAIM, RRAGD, CARMIL3, GCFC2, LRRC28, ZNF768, PCBD2, PPP1CC, CBR4, PLCH1, TFAM, DHFR, ENPP4, RFC5, MRPS27, PCMTD1, COX15, MRS2, CCDC7, LRPPRC, NXPE3, ZNF204P,
MRE11, AP000936.1, TTL, TADA1, NUP62CL, BEX5, NEPNP, NR1I3, LARP1B, UBB, PTER, PAX3, DUSP9, MAGEB2, EPM2A, XK, PYGO1, UBL4A, EXOC6, CIPC, BCL2L13, MMGT1, NDUFS1, UBXN2A, RP1-28C20.1,
HOXA10, ISCA1, SCML2, CDC25A, ITPRIPL1, GLA, ETFBKMT, POM121L2, AGL, DENND11, CRYGFP, ZNF658, PPA2, ACAT1, RPS6KA3, SDE2, SOS2, PDHX, MCM8, OVOS2P, ZNF181, BARX2, ZGRF1, CCDC91, NGLY1
